# spp1

Organism: Homo sapiens
Source: Harmonizome dataset GeneRIF Biological Term Annotations
Set type: biological term
Association: gene-biological term associations from literature-supported statements describing functions of genes
Measurement: association by literature curation

secreted phosphoprotein 1. The protein encoded by this gene is involved in the attachment of osteoclasts to the mineralized bone matrix. The encoded protein is secreted and binds hydroxyapatite with high affinity. The osteoclast vitronectin receptor is found in the cell membrane and may be involved in the binding to this protein. This protein is also a cytokine that upregulates expression of interferon-gamma and interleukin-12. Several transcript variants encoding different isoforms have been found for this gene. [provided by RefSeq, Oct 2011] (NCBI Entrez Gene Database, 6696)

Genes (16):
CST6 CXCL1 SPARC SPHK2 IL17A ITGAV SULF1 IFI30 SPP1 SGPP1 TGFBR2 BRAF VIPR1 CD163 DHRS3 CXCL14
